# external globus pallidum

Organism: Mus musculus
Source: Enrichr library Allen Brain Atlas
Set type: genes expressed above or below the brain average in a brain structure
Resource: http://www.brain-map.org/

Up-regulated or higher (301):
Slc44a1, Gcnt2, Dhrs9, Rgs2, ZNF189, Tmod1, Prlr, Ppp1r2, Adora2a, Htr1b, Wdr17, Cpa3, Ppp2r5d, Or8i2, Gnal, Il36g, Gng7, Gpx1, Napsa, Kcnip2, Mn1, Rarb, Dgkb, Grm3, Coch,
Pheta2, Sun2, Slc25a27, Arl4d, Sox8, Vrk1, Cuzd1, Kcnj4, Crisp2, Ca12, Cenpw, C1ORF86, Il5ra, Ttyh1, Ppp1r1b, Trim59, Gucy1a1, Wfs1, S100pbp, Mdfi, KIAA1211L, Gabrd, Slc6a18, Sycp1, Bcr,
Atp8b3, Elmod1, Efs, Slc41a1, Rgs4, Sesn3, Crybg3, Lpl, OR5J2, Sowaha, Ca11, Poli, Cd4, Myo1d, Cacna1h, Polr1f, DEFB116, Pdpk1, Rps6ka5, Cpne5, Tet1, Strn, Olig1, Tprg1, Clip4,
Akap1, Itgb1bp1, Pdyn, Gen1, Atpsckmt, Plekhb1, Pmepa1, Gabra4, Ntrk1, Smarcd3, Lmo2, Pbx1, Meis2, Adcy5, Slc4a5, Msx1, KIAA1462, Cnst, Cdhr3, Il27ra, Acvr1c, Plxna2, Itga5, Ptpn5, C3ORF70,
Dpy19l3, B3gnt2, Ppp3ca, Speg, Hpca, Dgat2, Pik3c2b, Galnt6, Rasgrp2, Chmp1b, Tcp11x2, OR11L1, Ablim2, Wdr64, Scn4b, F13a1, Kcna4, Lzic, Arpp19, Gnb5, TP53BP2, Slc35d3, Pabpc4l, Cyld, Mme,
Tyro3, Pde10a, Itgav, Slc25a13, Arhgef9, Otos, Bcl11b, Lrrk2, Sh3rf2, Pde7b, MGC50722, Mcat, Ezr, Lmo7, Ppp1r16b, Naglu, Pon3, Mchr1, Gsg1l, Rgs9, Kcnab1, Kcnj2, Gpr6, Pcdhb3, Sytl5,
Gtf3a, Rps6ka4, Tsen34, Slc4a4, C20ORF173, Smad4, Pttg1ip, Dlx6, Rasd2, Tesc, Slc17a8, Kcnq5, F5, Crabp1, Prkar2b, Wnt2, Calml4, Cebpd, Ryr1, Slc17a3, Ric8b, Tpst1, P4ha1, Ppp2r2a, Kcna5,
Gpr33, Tacr1, Arg2, Kptn, Prrx1, Birc7, Lingo3, Npepl1, Mcm4, Ivns1abp, St8sia3, Jak1, Man1a, Emx2, Osbpl8, Chrm4, Arhgap23, Ptchd3, Actn1, Tigd3, Inf2, Acss3, Otulinl, Flrt3, Gprin3,
Gna14, Erlin1, Acy1, Rem2, Acaa2, Cxcl5, Ambn, Gpr88, Traip, ZNF180, Rasgef1b, Dock10, Syt14, Cd79b, Cacna2d3, C11ORF97, Serpina9, Spsb2, Nup93, Bbs10, Rdh5, Sorbs1, Itpr1, Smpd3, Hexb,
Pgpep1l, Folr1, Fam110b, Ccng2, Pard3, Scube3, Tbc1d8, Frmd8, Nexn, Phactr1, Ppp1r9a, Gripap1, Cox18, Lax1, Tiam2, Gpr83, Sema3e, Csrp1, Drd2, Egr3, KIAA1324, Sh2d5, Ppp1ca, Col6a1, Cacng4,
Ffar2, Npc2, Stag2, Megf10, Stk26, Prrt4, Wfdc2, Neto1, Ergic2, Kazn, Rragd, Cdk19, Rab31, Tomm70a, Pyroxd2, Plcl2, Cbr3, Cfap65, Sertad4, Kdm3a, Slc30a7, Mapk7, Cdc42ep3, Loxl4, Dzip1l,
Spock3, Kcnk2, Ippk, Drd1, Lrrtm4, Prkch, Il17re, Chst15, Slc40a1, Acy3, Tmem88, Slk, Nanog, Fam171a1, Rasgef1a, Lss, C19ORF38, Rgs20, Cd9, Pigl, Hydin, Stxbp3, OR2T8, Zswim6, Myo1b,
Mageb5

Down-regulated or lower (300):
Optn, Nalf1, Traf7, Sema5a, Tcea3, Sarm1, Hjurp, Prkar2a, Sfn, Atp5if1, Slc8a1, Bdnf, Slc19a2, Kat8, Dennd4b, Pak4, Arid5b, Npdc1, Ube2q2, Crlf2, Zfp628, Ntm, Col9a1, Prkn, Scand1,
Cdkn1a, Mast1, Cdk2ap1, Rhbdf1, Slc23a2, Ephb3, Atoh1, Tyr, Suox, Vsnl1, Slc17a6, Oxa1l, Hexim2, Lhx5, Dnajc6, Grip2, Spef1, Cnrip1, Zbtb7b, Agap3, Csdc2, Traf5, Fut4, Rxylt1, Stxbp1,
Slc2a4, Plg, Agrn, Camk2d, ZNF790, Slc1a6, Itsn1, Tat, Syt13, Snrnp35, Ttll12, Me1, Dync1i1, Tnfrsf21, Mmaa, Hoxb13, Slc5a1, Kirrel2, Slain2, Lsamp, Slitrk1, Tspan6, Thap1, Sec24a, Kcnj3,
Srp68, Tmem9b, Ntf5, Tnrc6a, Sez6l, Snap29, Dnase1l1, Ntng1, Sipa1l2, Nrn1, Batf, Bok, Entr1, Gnas, Cacna1g, Snx17, Pdk3, Tfr2, Slc35b2, SULT1C3, Hectd2, Spag5, Nectin1, Camta2, Dppa4,
Adcy7, Vars1, Tcta, Ift81, Fibin, Stx17, Ncald, Sec24b, Trim68, Olfm1, Slc38a7, Grm2, Arhgdig, NAT6, Pde3b, Aifm3, Slc61a1, Abhd8, Fam170b, Tex2, Fkbp3, Btbd3, Cds2, Wwp2, Cspp1,
Wdr77, Stmn3, Mfsd6, Haus8, Uap1l1, Cept1, Pkd2l1, P3h1, Pfdn4, Polr2m, Dtd1, Barx2, Szt2, Hes3, Smyd2, Mrpl48, Dnaaf5, Jag2, Pilra, Tbck, Cog5, Sfrp2, Nr1d1, Myc, Sprr1a,
Hck, Grp, Sla, Npr2, Lztfl1, Tymp, Clrn3, Mapk11, Grik1, Letmd1, Adcyap1, Kcnip1, Map2k3, Dcp1b, Acad9, Rbm17, Calb2, Ywhah, C12ORF43, Fzd8, Atp13a2, Cdc7, Cetn3, Ctif, Zfp661,
Utp3, Mccc1, Wnt4, Tmem145, Atp6v1a, C15ORF57, Cdh24, Ints8, Kcnj6, Fam89b, Scnn1g, Wwox, Sass6, Sowahb, Rtn4ip1, Rbm4, Gng3, Slc27a4, Fkbp4, Cxcr2, Arhgef1, Serac1, Apba2, Podxl2, Slc38a4,
Zcchc2, Tgfb1, Apoc2, Hsf4, Hecw1, Slit2, Rph3a, B4galt5, Slc26a8, Psme3, Cant1, Bex3, Galnt1, Slbp, Bcl7b, Trmt6, Cdkn2b, Dtx1, Pla2g10, Phlpp2, Myb, Ppm1a, Rbm38, Klhdc2, Rnaseh2a,
Gtf3c2, Pcsk1, Cd200, B3gnt8, Ndufb4, Faim2, Ppm1g, Galns, Wdr1, Mast4, Smarcd2, Kcnc4, Reps1, Prmt7, CYP4F8, Stard3nl, Dctd, Hax1, Gle1, Cadps2, Tanc1, Ide, Tgfb3, Pik3ap1, Nubp2,
Slc6a7, Prnp, Zbtb24, Ccdc136, Tmed4, Lmna, Riok1, Nkg7, Tcea2, Cdh2, Shisa6, Pcdha12, Cmtm4, Snx11, Aldob, Kif12, Rnps1, Mtfp1, Ets1, Snap91, Zbtb7c, Tmem150c, Hdac7, Wnt2b, Hcrtr1,
Fcho2, Btf3l4, Hoxb6, Ccl17, Adamts2, Klhl34, Rwdd2a, Srprb, Nxph4, Erc1, Eif3k, C17ORF80, Bmp10, Trmt11, Csnk1g2, Slc35f5, Stmn2, Dlx1, Psmb4, Tmem163, Ppp2r2b, Elp2, Phospho2, Tonsl, Ikbkb
